Transcription factor: NEUROD1 (neuronal differentiation 1)
Organism: Homo sapiens
Source: TFLink, small- and large-scale evidence (part 4 of 4)

Targets, continued:
PDGFD SMIM32 ITPKA ZNF780A PLPP4 IGSF21 SMIM15 ARHGDIG DRAP1 RAC1 ZNF670-ZNF695 MC2R RPS16 SAXO1 NDRG1 ALKBH8 MT-ND1 ZNF596 GSG1 CA13 LRRC8A NOP2 POLR1E BCL2L11 TRPC1
ANKRD33B PRADC1 TUBB6 CES4A TBC1D1 MAP2K3 RHOBTB1 DCPS CDHR3 PCSK5 EEF1A1 PPP1R9B STARD6 UGDH PFKFB2 ASPSCR1 TGIF2 DNAJC3 SCPEP1 IFNGR2 LMF1 USP14 BRD2 AK1 CDK5RAP2
TMEM245 HSD17B14 CELF6 METTL27 LNP1 C2orf92 LTF KCNK13 MAPK10 MORC2 FAM217B ZNF253 SMC1A PPP6R2 CTNND1 ARF3 ZNF219 AKR7A2 ENTPD8 HDAC9 DNAAF8 CFAP52 MCRIP2 TMEM184A ZNF589
LHX2 MRPS7 RBM39 TRA2B ADAMTSL3 GUCD1 SLC22A17 KCNK2 ASTL GAL AKR1E2 TRAJ25 TRMU FBXO45 TRPM3 TIMP3 RPL36 RPL31 WRN UNC13B CSKMT LOC441493 COX16 CALM1 GPBP1
DLG4 TPST1 ZBTB32 ZNF830 RPN2 TACO1 SLC35A4 ZNF367 GMEB1 SCAND3 TRIM4 PDLIM5 NRP2 AMER1 MGMT SNX3 PSMB10 NARS2 UFSP2 SLC25A22 C6orf89 TDRD6 ZNF429 EMC7 VWA3B
CACNA1C HERC6 CD47 WDR36 CTC1 DUS4L TATDN2 ITGAE MRPL35 MYBPC2 FJX1 LRRC1 ZNF605 CERCAM GPT INO80E CDKL1 CREG2 FLT3 TLX3 NPHS1 PSMB4 HCLS1 FMR1NB PPM1J
CTTNBP2 PYGL PTPRD ENTPD5 LRIF1 CD1D ZFR NDC80 CFL1 TMEM37 CIPC SLTM RAET1G TOPORS WDR35 MRPL9 CDK12 PACC1 ILRUN PIGG CCL15 CCDC83 PRSS21 CRISPLD1 ZNF684
TYSND1 FAAP20 SDC2 UBQLN2 LCA5 GDI1 ZDHHC22 EOLA2 GAREM2 COQ9 DPP4 ZNF783 CAPRIN2 SH2D4B TTC6 XPA STAP1 OPN1SW PLCXD1 PRIM2 TRIB2 LSAMP ZNF550 IDNK TIMELESS
ART5 SLIT3 POLE HAGH SLC5A6 UBXN6 OCLN TSPAN4 IGSF11 ZC3H7B TBXAS1 ZFP41 RAB8B DCAF8 RPL13A STIM2 TMEM74B ACTL6A IGKV3-7 LRRC34 WARS2 IL18R1 POC5 NFKBIL1 GINS4
INKA1 TBCEL ZNF57 MRPS24 ITM2C HERPUD2 SLC24A1 CCDC102B PODXL NCOA4 ANKRD24 TRIL SLC30A6 ZMYM4 DAOA NEUROD1 PTPN21 SOCS1 TRMT1 CDH8 DCTN1 SLC19A2 NOTCH1 MCFD2 ERF
TMEM38A TES MNX1 ZPBP HEBP2 CHRM3 LAMC3 SOWAHC SPART GTF2H3 KIAA0825 P2RY10 RNASE1 MORN3 SQSTM1 RAB39A KCNJ11 MAP3K12 MIA3 MRNIP GALNT11 HMGN4 ZNF485 TRAV5 LENG8
DIO1 PPME1 TMX3 VAMP2 ZNF761 ST8SIA2 FUNDC2 NMRAL1 EPOR VPS51 POLG2 ZNF280C DENND4C PTPN14 RPL36AL TRAJ19 PCGF3 OTX1 NOVA1 TFAP2C HMGN5 PLIN5 DRC8 SUMO2 PRPF8
RBBP7 SYNGR1 SMC3 ADCY5 SOS1 TMEM165 PABIR1 IGLV3-27 ELAVL4 SPN MAP7D1 CCNI WNT9B RECQL5 DAB2IP EIF5A AP4E1 STAG2 DDX20 PRPF40A FLVCR1 KLHL28 LRRC32 ZBTB42 SNPH
PTGR1 CNTFR CYP3A5 FRMD4A RIN2 DHX40 ARGLU1 TRAV8-1 RAB27A SYDE2 TREX1 CRB1 YPEL5 KCNAB3 POLR2M CEP72 TMC6 SOX7 LEKR1 TARBP2 SLC7A9 AP5M1 S100A16 HSD17B10 DCLRE1C
MCM9 DACT3 METTL25B TELO2 SF3B6 RBMXL1 FBXL4 FIGNL1 SOCS5 PLXNA4 LSS ZNF462 KIFC1 UBE2D3 COL19A1 HINFP TTC7B SLC35B3 HAX1 LSM5 ADAMTS17 CYB561 LIMA1 GBF1 NOS1AP
PSMD14 PLPP3 TRPV2 TIGD4 GSTZ1 ADARB2 MRPL42 HSPH1 KPNA5 PAXBP1 PKIA SMARCA1 RFESD TMEM54 POLR2A ZNF20 GPN1 ELF4 OR8K1 CDK2AP1 ACTR5 TTPA NFS1 CCDC59 ZBED3
IL15RA VMAC GNAI2 SEC22C SPTA1 NPM3 TEX55 FKRP CNOT7 SNX1 NTAQ1 DHPS QDPR POLD3 ZNF660 ARFGEF1 DPF1 STRIP2 ZBTB18 SBNO2 ODF2L ZNF843 NCBP2AS2 EXOSC9 NUTF2
HSD11B2 PIERCE1 DENND5A ERGIC1 EFHC1 TAP1 GADD45G SMIM1 CDK5 DNAAF11 LRPPRC PHF19 PRKAB1 SEMA3A ATP4A EPC1 PAFAH1B3 IQGAP3 DNASE1L1 ZFHX2 SERINC2 ATG2B DLAT CFAP126 UBE2L6
WDPCP DUSP9 HYI AUP1 RRP7A SAAL1 ATP2C2 TFE3 NPTXR BTN3A3 NLE1 DMD ERVFRD-1 ERLIN1 MBD2 MPZL3 SZRD1 H1-2 RNF125 PAPOLG GRAMD1B NUDT14 NEU3 CCT6A C14orf180
DLX5 PNKP PPM1M PUSL1 SEPHS2 FOXG1 FMO4 MEMO1 MRPL27 NEK9 LHX6 MPP7 FAM241A FANCC ATOSB COQ5 CCT7 HSBP1L1 SLC7A7 ARF4 SH3GLB2 PFDN4 SCYL3 HELQ GALNT9
UNC13D PDCD11 FABP3 INTS15 TMEM67 SEC11C THOC6 MYOM2 SPDYC ENO2 ITGB1 IFITM5 SRRM2 EIF3G ZNF713 TM6SF1 TRAPPC10 KIAA0040 METTL26 MSMP VPS53 CCDC107 WDR41 ELL CYB5A
SEC11A CCR8 SLC9A7 CCDC186 ZNF737 SNX18 RSL1D1 NDUFS3 HJURP TP53TG5 THEMIS2 ADAMTS13 BCL2L1 RXRG MT-CO2 CARF PAQR6 PNKD PHF1 SYT8 ALDH9A1 ZSCAN2 UCHL3 ME1 AMD1
RBM10 ZC3H8 PKD1L2 TFEB PHF20 ADCK2 ZNF726 CHRNA7 UHRF2 SIPA1 SRP54 LAMB2 B3GNT8 MAMLD1 CCDC192 LDHB EPN1 FLT3LG SEPHS1 PACSIN2 GRIN1 BCORL1 TRMT1L FZD2 RBM23
CLTB RAB37 DLGAP1 BCL9L MGME1 NSMAF COX4I1 RUFY4 KMT5C CENPX SSTR2 ARHGAP26 FAM8A1 ZFP91-CNTF CEMIP ZNF700 CENPS UPK3BL1 TBC1D10B AFMID PLEKHM3 FGR ZNF792 CATSPERD UNC119B
SEMA4A PDAP1 PGLS CARMIL3 DPY19L1 WBP1L LAMB1 SAMD14 TPST2 ASB5 SLC25A14 CCDC178 SELENOT BCL11A ABCC4 TBR1 ATP6V0E1 KCNIP1 ZNF785 ADIRF TMEFF2 IMPDH1 SRGAP3 COPA VPS26B
ZNF672 NUPR1 FAR1 GTF2I LASP1 CUL3 VPS50 MAPKAPK2 ST20 EXOG ZSCAN16 EIF4A3 PDZD11 CD151 LIPA SLC4A11 NLK CCNA2 MON2 TFRC TUBB8 POGLUT1 ZNF519 SETD9 HIPK3
GSPT1 MAPK8IP2 DNM1 MEIS2 RBFA PSMB1 GGCT OSBPL2 C1orf74 ULBP1 FGFBP1 RMND1 SPACA5 SMYD3 EMG1 ADRB2 SERP1 SULT2B1 PADI4 LY6G6C TMEM176A TFCP2 DAO NMB MTREX
ITGB7 MIIP C10orf53 APOBEC3G LIN28A LANCL1 ATP11C LAG3 ZC3H13 DNAJA2 ZNF514 BBS7 TMPRSS9 GSR FARS2 MEF2A SCRN3 SLC35G2 H1-4 ZIC4 MCC ATG2A ZNF593 NIPSNAP2 SLC51B
GPIHBP1 KIF14 BAIAP2L1 SCLT1 ZNF638 ADAP2 NOMO2 REEP3 RAD21L1 CIMIP6 ASAP2 SMURF2 CDYL EEF1AKMT4 SNX27 MZT2A AMIGO1 RAB23 FAM182B DNAH14 ZNF682 TNFAIP8 CCNQ ANKEF1 RABEP1
OST4 DENND2C EEIG1 ZNF568 OSCAR TIGD2 ZNF2 ABCC12 PLOD3 SEC16B DCX DEUP1 TGIF2-RAB5IF MYLK2 SUSD1 RAD9A ADAM11 ELAVL1 DNAJB5 FABP6 AASDH GLUD1 SHOC1 CAPN13 MCPH1
FSTL4 BUB1B SH3BGR PDGFB CTSH ECHS1 MED16 CERT1 SWAP70 SLC36A4 NDUFA2 PIEZO1 OGT CACNB3 TTC9B MAN1A1 PARM1 DCLK2 PRKCB METAP1 CRELD2 OSBPL8 POLR1B HS2ST1 DNAJC11
CCNY ACOT8 IGF2BP1 CDC42 IFITM1 SIRT6 FGFRL1 UTP6 EPS15 PRAP1 CFAP141 DFFB GFY ZMAT3 TAF15 PNISR NSD3 CYP4V2 ALKBH1 JMJD4 TRMT6 SLC8A1 DUSP8 PYCR3 CHL1
DUSP3 RSAD1 SEC16A PALM RPRD1B SUGCT TAB1 CDH20 HOXB3 LPAR5 CYP20A1 EPHA4 MRPL20 SMARCC1 SAMD11 TERF2IP PCED1A LMNTD2 NOL11 BSN PDLIM7 PRPH BNIP1 SPATA4 EXOC7
SLC16A9 CD226 PLA2G15 S1PR1 MAP4K1 TDRD7 GTF2E1 SPOCK2 GPR155 TAX1BP1 GARIN5A IFRD2 USPL1 AMN1 GALM ETF1 INTS1 FRRS1 NPAT MAPK13 TBL1XR1 COPZ1 MVK WDR76 ACSS1
UXS1 UCN TOM1L2 CES3 PYM1 C1orf174 COPRS EFTUD2 DNM1L CNIH3 LRRC42 EEF1AKMT4-ECE2 GTF2F2 SCN2A GABRE PSPH REEP4 DTWD1 LIN52 CSTF2T ZDHHC7 SHC4 TRIM5 RUSC2 S100A13
ACACA DSEL CCDC87 GLP2R ZNF106 POP7 SRCIN1 WHRN MUC1 CENPE STXBP5L RAP2C GALNTL6 PSMD12 NCAM2 TPP2 TMBIM1 CIRSR LHB BCAM CCBE1 NENF ANKRD42 EFNB2 OCIAD2
POLDIP3 EFHC2 AMPD2 RNF41 ZNF223 GNA13 DIPK2A PTPDC1 ECM1 NOLC1 ZNRF3 APOBEC3B GART THYN1 TFPT BSND MTPAP SMIM14 DHRS12 DYRK1B SMCHD1 SLC15A1 EEF1G PILRB PPID
TRAJ13 BLTP3B VSTM5 CTNNAL1 EPHB3 P2RY8 VWA5B2 ASAP1 HEATR4 DDX39B EMC1 PLCH1 CCDC175 SLC35B4 ALKBH5 IFT140 ACYP1 WDR26 FAM111B LEMD1 LAGE3 AGO1 CHD4 KCTD1 WDR90
MMP23B REEP6 DCUN1D2 IL17RA SLC22A5 TEAD4 TCN2 GFUS UIMC1 TMEM132C GRIP2 SELPLG CEP63 ELMOD3 PDRG1 NEK6 ALG8 N4BP3 KHK EP300 CCDC42 ARGFX ALPK1 ACTL8 FGF18
RFX3 ITGB3BP TSR1 ENHO ACTR3C PRPF4 XKR6 MKLN1 RP1L1 PCMTD1 PRKD2 TXLNB DUSP19 MTHFS PRR4 TXLNA SLC68A1 ABTB2 CEP41 OTUD5 RARG CCDC177 TNFAIP3 PTK6 RILP
CSHL1 SURF2 TCF3 HBEGF ZBTB43 SIAH1 CCDC142 SEPTIN10 SS18L2 FAM174A NUFIP1 KCNK12 WFS1 TBC1D14 FBXO38 ARL8A ANKIB1 AACS TUBB4A SCMH1 CLN8 PSKH1 RBPJL KLHL32 BCL6
BOLL ACRBP INA STAB1 R3HDM4 KRT19 C17orf75 MAPT CYSTM1 TRIM64C RPAP1 MAP9 ASF1B STAU2 LARP4B FCGR2A C1QC PHYHIPL METRN FEZF2 TMEM35B MCOLN3 NKAPD1 PSMC1 CFAP157
FAM135A ZER1 HEMGN PDE6H ONECUT2 ZNF547 HOXB5 LYRM9 SPECC1L TGFBR2 INTS4 TOPBP1 SDC4 CAV3 CCDC30 ANTXR2 NTRK3 DARS2 TOMM6 CHURC1 HLA-A AMH GPATCH4 ANXA4 MLH3
GMPPA CLN6 KAT7 TM6SF2 OPRL1 KIF20B GDE1 EYA2 ST3GAL1 NTM PCDHA8 MAB21L1 MTF1 SLIT2 REL DYSF SBK1 BCHE HMGA1 MEX3B FAM13A BAG5 SYMPK MPP4 MAGOH
CENPC PCBP4 ALG12 GPR158 TBC1D24 DCP1B SYF2 CCDC134 COX7B HSD17B7 GOLGA4 SVIL RHOD RNF115 ARF5 CIMAP3 PYGO1 IQGAP2 P4HTM H2AC6 NOC3L TRAJ56 SCN1B FUZ FOXQ1
TAMALIN ALDH1A1 C3orf86P NELFB TRIM3 PIGBOS1 TM4SF19 SLU7 PLEKHA3 PTGS2 GNB1L LMOD1 GABARAPL2 NADK2 FICD PTGS1 MAGEL2 NAB2 PIMREG BICD1 VPS54 CTSB LDHA SLC71A3P ABCC8
VRK2 PPP1R27 TMEM38B HSD17B4 LDAF1 SCLY ABL1 DDX39A COX7C FAM124B TXNDC16 RABGAP1L NPTN DNAJA3 SNRPF H2BC15 ADAM9 CCDC13 RTP3 CLEC1B COA8 NPIPB2 RTEL1 LPP ZNF132
FDXR MDM2 CACNA1S NSRP1 CNTNAP2 TCEA2 ETHE1 RIOX1 RASGRP3 LINGO1 USP38 KHDC1 PIK3R2 TBCK SDCBP COPS5 TMEM132A ILDR2 NRBF2 DUSP23 FUT3 TRIB3 ZNF532 PLA2G4F HBM
USP1 RPLP1 RBM42 SLC35F5 DENND3 FBXL17 CLCF1 MOSPD1 CD83 BTN2A2 LRP1 NIPAL3 KIF2A PKMYT1 EIF4A1 ARRB1 NEIL2 HROB SHKBP1 HTRA3 PLPPR5 ZNF337 WNT10A SPIRE1 GNAI1
POLR2B TMEM154 PCCA GCC1 KATNBL1 YAP1 IGSF9 TRPM7 ZNF793 RINL RNF167 SMC2 PRELID3B DOLK CLDN15 RAP2B TBC1D2 SLC22A4 ALS2CL NHEJ1 DLG2 ZNF226 SFXN4 HDX ADI1
ZNF768 WDR17 CACNA1G SEMA4D UBL3 HDAC1 CHCHD2 CA12 KRT8 CAND1 MED27 STK32C MRPS6 PRDX4 PLS3 SLC25A21 ADAMTS6 TSPYL1 SLC35E4 HPSE PPP1R42 ADGRG3 CIAO2A NEUROD6 IFI27L1
SEC13 QSOX1 TEX261 ACP7 OCRL SMOC1 ZDHHC5 ZNF786 IL23A BMERB1 ZDHHC23 ATP2A1 ATP6V1E2 KISS1R BLMH HSPA6 TMOD3 C1orf198 ZSCAN12 PIK3R1 ABCC1 NUDT7 DCLRE1A SLC16A5 CLDN20
TSPAN11 PARP2 ZMYND15 KCNMA1 KLRG1 FEM1C PCYOX1L LRP1B VTA1 ATXN7 PMPCA SMG8 PSTPIP2 MLX DRAXIN JUP TNNT2 SCARF2 TNNI3 ISM2 SHMT2 ZNF773 ZKSCAN5 RAB5IF HILPDA
NDUFAF3 YES1 SELENOM CCER2 MYMX LENG1 COX17 RBM12 MTFMT OGFRL1 POLR1H TEX46 PPIL6 NANS CCDC170 ALG13 ZNF440 CDC37L1 MYOT LRRIQ3 IFNAR2 CCNDBP1 RP9 HYKK CDT1
DNM3 NUDCD3 SLC7A13 NDUFAF1 RAP1GDS1 LOC730098 SLC38A7 TNFRSF4 SNRPB2 ZNF675 CMC4 TANGO2 MTRES1 ZBED11 ZNF384 TMEM161B EXOSC6 CFAP410 ZNF23 CCNT1 EIF2B2 CHD1 ZMAT2 ZNF404 MTHFD1L
COG4 TIMM8A KDM4B C9orf43 HIF3A ZNF578 EPHA8 S100A10 NBEAL2 COPS4 CMTR1 ZNF282 KCTD18 TAF6 IFTAP SUGP1 TRAV8-6 DNM2 ALG14 C7orf33 ACAT2 FLVCR2 GXYLT1 CASP2 AP1B1
EDA CDO1 MICOS10-NBL1 ACOT11 BDKRB1 PALS1 PGBD3 MATR3 RPL6 FAHD2B MLF1 EEF1AKMT3 NDEL1 MAP3K13 KIF21A SIN3B SETD3 DPYSL2 ST3GAL3 OTUD1 MYO3A GPHA2 VWA7 DUS1L TNFRSF10A
PLXNA2 LRRC4 NHLH2 HAMP BMPER PDCD2 SOCS4 MAP3K2 JKAMP ZC3H18 KCNS3 RALGAPA2 BCKDHA XAB2 FAM3A MRPL53 APC CARM1 ZBED6 RTCB PPIL4 SLC35A3 SLC25A46 PMEL MED13
CACNA1A GAREM1 CD109 RMND5B LMO7 SENP3 RCN2 TNRC6B PAPOLA TXNL4B LDB3 BBS10 LRCH1 RASSF10 TMEM106B CDH22 NHS FBXW8 CCDC159 PGM2L1 ELOVL2 MYO5C AKAP8 LRRC8D SH2B2
DAXX MATCAP1 LFNG MAN2B1 SNX12 SREBF2 ST6GALNAC5 AKT1 CDKN1B MAFG LSM2 NR2C2 YARS1 AP1G2 ZNF749 SCN7A SELENON FBXO44 GUCA1C MTMR2 SLC22A15 MRPS14 CHGA SLC2A13 CRTAP
PEDS1 PRRT4 ACOX3 GLS NSMCE1 GNL1 LGMN PPIH KBTBD6 RELL2 PSME3 ZNF300 POLH MTMR8 EIPR1 ETNK2 XKR5 KIAA1143 TLCD5 KIFAP3 PRKAG1 PSMA5 UBR1 STMP1 CMPK1
INTS10 CCDC91 EIF2AK2 ILF2 WDR81 TAGLN3 COLEC11 CUEDC2 PEBP1 GPI CLDN5 PSEN1 HUNK SNX6 CLYBL MAPK14 DNPH1 FAM53C IFI35 STX8 CNPPD1 SYP ERCC6 TNNI1 CSMD1
VWA1 TNFRSF6B ZSCAN25 AIF1 CHMP7 CLDN6 PSMC5 CWC27 HAUS6 ASB13 ALDH3A2 DAW1 ATP13A3 CNR1 FLNA RALBP1 MESP1 HVCN1 PRKACA SYNCRIP DCLRE1B INSM1 ADRA2A RNF20 ZNF445
SLC8A3 GBX1 SOCS6 PIK3CD NYNRIN ZNF32 TMEM150A CLHC1 TNFAIP2 DRD4 ZC3H6 PRPF6 KLF4 MYL6B GTF2H2C CLASP1 NDRG3 H2BC21 RPL38 LIN7A ALDH1A2 PKLR ALOX5 NCDN ZNF654
SYCE1L LRP2 ABCC5 TP53I11 GSN JAKMIP1 ST6GALNAC2 HYPK MMAB HPS5 C3orf85 EPB41L2 DNALI1 TMEM97 ARVCF POFUT3 MTG1 NVL LOXL4 PIGU FOXA1 TBC1D9B TBCC KIAA0586 ABHD12
CCDC191 PAFAH1B1 ZNF764 FASTKD4 SAMTOR TYR HNRNPF GNA12 ZNF24 SLC27A4 POFUT4 WDR11 NDUFB6 ZFX TOMM5 SYN1 HAUS4 ZNF211 RAB2A HIP1R MIA JPH1 SDHAF4 KRT7 LGALS8
ZNF17 CFL2 PPP4R4 HMOX2 TPM1 EXD2 DYNC1LI1 SNRNP70 MSN STN1 SUCLA2 STMN1 PDCD1 MAPRE1 CUL5 SSBP2 RPE65 PELO RAB5A FKBP15 CREB3L3 SYT7 CHMP1B ABCD1 USP54
ADPRHL1 UPP2 SNX15 BEX4 ZNF736 TMC7 XKR7 ATP6V1C2 GATD3B RAB3C MED28 CCDC18 CSDE1 PMS1 ANKRD37 BRD1 NUP98 SF3A1 RGMA ZNF543 SLC9A8 EHBP1 MINK1 LMNTD1 METTL16
ERI1 VTCN1 SLC38A1 ASB6 CNTD1 APCDD1 GLIS1 SYNGR4 KLHL12 TIGD6 CBLL1 SPACDR GK5 TTC31 GPD1L AMOTL1 PLEKHH3 ATP5MF MYO1B FOXRED2 FAM222A SOX17 CENPBD1P LTV1 NQO1
HOMER2 MCF2L2 AHSA2P PINLYP SDCCAG8 GLCCI1 SMTN SOX4 SH3GL3 BDKRB2 PEX16 ETS1 XK ZFAND1 SPRYD4 MEF2C SF3B3 THUMPD2 PLEKHA7 DDX28 PPP3CA RBM38 TMEM107 SCRIB EXOSC5
XPO5 PBX1 DNAJC10 NFU1 NTNG2 SPIRE2 NME3 ZFTRAF1 DNAJC9 USP40 TUBB3 SACK1A TSLIG1 COQ10B UBALD2 SMIM10L1 ACTR1A BLOC1S5-TXNDC5 MORN4 CNKSR2 ZBTB4 USP33 CDC7 HOXC5 PRR27
IFIT1 AVPR2 CCNL2 IDH1 PARD3 SHB HIRIP3 SLMAP LHX8 WNT1 MIDEAS SGSH CDCA4 LRRC49 NME9 MTCL2 PSMA1 KDM5B GDF1 DNAL1 WFDC6 BCAS3 RCOR2 PKD2 EML6
RBBP8NL NDUFB4 FSCN1 ATP6AP1 CROCC DDX55 GABRA2 TFAP2A HPD RAD18 BCL6B DUT CFAP144 GRPEL2 OSBPL6 ZNF276 TMEM63C RANBP9 HR MED24 NRG1 PCDHGC3 KBTBD3 GATA6 TBC1D10C
NCR3LG1 PARP1 TSPAN5 ACVR1C SLC38A10 FERMT2 FTSJ1 FGD1 MMP14 LDAH GLMN SYDE1 UBXN1 NFE2L1 RHBDL3 PSMA4 ETV4 CHD3 PTGR3 MGP INSIG1 RNF5 ATCAY VAPB FAM89B
MOV10 AHCYL2 AIP TATDN3 ADGRG6 MED31 ZNF770 RAD21 QSER1 LRRC8C ZNF317 SDHD AMPD3 SPMIP4 RFC5 CPNE8 KCNMB3 EMC2 ELOF1 EBF2 APPL1 UGGT2 SAMD3 NAT1 GOLPH3L
ZNF540 CHI3L2 ZBTB21 KYAT1 SH3GL1 SERPINH1 LEF1 ITPK1 SLC4A8 DTX2 HCFC1 C5orf24 ESRRA ARL9 FBXO3 DERL1 USP22 SEC61B RDH13 LARP7 GLRX2 E2F3 CTSW LGI4 DIS3
ATP6V1G2-DDX39B OPLAH PCDH19 GTF2H4 MCRIP1 ARL2-SNX15 GNG3 CCNB2 MPIG6B SV2C CORO2A TMEM244 MSRB3 PREB CCNG2 FBN2 IFI27 RNF6 YBX2 KXD1 PACS2 SNRPE ZNF813 SEMA3G MRPL38
UPRT DPEP1 MSH5 MBD5 MINDY2 CREB3L1 TMEM121 IL27RA CD93 IKBIP FOCAD EPHA7 RNF169 SAR1B VAT1 HMGCL CANT1 RANGRF GRIN2C RSPH1 MPG XRCC6 ATXN10 TSACC CACNG7
TOP6BL SEMA6B CNOT6 EIF4A2 HMG20A TNS3 TTYH3 SKIL CENPV MBNL2 LPCAT3 SUFU PLCL1 NAALAD2 DHCR7 FAM229A AK7 TROAP KCNG4 MCF2L SLC30A7 ZPR1 PARP14 RAVER2 PTRH1
ZNF277 IQCK C22orf39 SRA1 CBX1 LRRCC1 CD55 PDIA2 SPMAP2L IKBKB TMEM221 ZUP1 STAG3 TAPBPL PKIB NAA11 ATAD5 LOC112694756 GPC4 TENT4A CAMK1G FHOD1 KRTAP5-5 CASP3 DNAJB1
SVOP IGFBP2 ETFBKMT ROBO4 PARP10 HLA-C MBLAC1 LIPT1 SCML1 ZNF326 EXOC3 ZBTB46 SELENOI RNF4 VAMP1 FAAP100 UBE2J1 MMP13 TMC4 JOSD2 TSPAN6 YDJC TBL1X PIP4K2A DDX17
ZNF580 TRERF1 RAB8A TOLLIP ADGRF3 NPEPL1 TRIM25 CHN1 SMS PTGER2 IGLV3-12 LAD1 COX11 FGFR1 SLC43A1 DGKD APBA2 ABTB3 DDX21 SPG7 DCTD ZNF511 IDUA ERN2 CDC42EP1
SFXN5 FAF2 ZNF823 SLC10A7 ADAMTS20 NAA35 ARL6IP6 DOK6 ZSWIM6 PDGFC PDXK PSEN2 ZKSCAN2 DSC2 IL17RC WDR31 BCO2 HOGA1 TTYH1 OR1N1 GPAT4 MZT1 CHRNA1 OGDHL DNAJC6
CFAP99 SMAP2 SRC TXNRD1 GRM2 GPRC5C THSD7B SMARCB1 GRINA ANKS6 CTSL USP16 FZD3 MYO18B SLC12A9 ADISSP PREX2 SLITRK1 COMMD9 CUL7 FAM76B SBDS VCL ATAD2 SOCS2
BLOC1S1 ARSF PLCXD3 PPM1E TTC23L PWWP2A CDS2 CTSA DENND6B PRDM10 ZBTB3 ZNF679 FAM234B PPCDC LY6G5C PDCL ANKDD1B ABCA10 ZNF284 MYL6 TRAM1 ISL1 MTX2 IQUB ERV3-1
MSGN1 CHCHD3 PER2 ZSCAN23 CBL E4F1 SOST LCOR PLCG1 POLR2C BCAP31 RNASEH1 CPM IL16 SLC38A5 HMGA2 TOMM7 FGD6 NCOR1 BCDIN3D ACD GTF3A GCC2 RRAD PFDN5
CAMTA1 OGFOD3 REPIN1 MYSM1 ENPP1 CDHR1 SNX17 JADE2 CTDSPL2 CHMP1A EFR3A PRDM4 SPRED2 CC2D2B TRIM48 CFAP92 FKBP3 SNCA GOLPH3 ILKAP SPAG17 ALOX5AP ZBTB34 LOC645967 APOBEC3D
FBLN2 H2AC18 CYB5R3 ZNF283 ZNF563 PPAT FANCG UBE2F RGS7BP TLN2 DPM2 ALKBH2 IFT81 ZNF141 CHN2 CNTRL MRPL4 LCE1E DHX33 ZNF837 EPOP FLCN ZNF701 VMA12 CENPK
PBX3 SNX5 KANK1 ADRA1A DYNC1H1 SPATA33 ADD2 GOLM2 MCTS1 EFNA4 ATL2 CD6 GNPNAT1 CRBN SLC25A23 METTL25 PLCB3 TBC1D8 DST RPL5 NFIB CD164L2 MSANTD1 CCNL1 CDH1
LAMB4 PTPRE GSTCD DROSHA JPT2 MICU1 GANC MANF FBXO17 PTK2 TOR3A GLTP GPT2 PIGH CCS POC1B STEEP1 CDH26 MSL1 CDC42EP5 ELF3 IL9R CNKSR1 MIR9-1HG PSMD6
BCL7C TRBV27 WHR1 ADAM22 CACNA2D1 ARID4A AKAP1 KNSTRN ELP4 YIPF5 FUT1 HAO2 PSME3IP1 ZNF107 TUBG1 FAM199X BLVRB CCDC126 NFKB2 CSRNP1 NOSIP HDDC3 NYAP1 RELL1 NTPCR
ADD1 ZNF70 RGL1 CRIPT INTS6L VSIG10L SDC1 WDR48 TNFRSF1B TXNIP RALGAPB RBM15 MTBP MAP3K10 RNF152 KCNT1 IFI44L SLC38A6 IPO9 HELZ LRP3 LNX1 APOO MAP3K7CL PPP2R3B
PANX1 MPLKIP EIF2D SULF1 ZNF544 ZDHHC6 DDN HTRA2 ALG10 SAC3D1 RERE KDM6A ST3GAL5 DDAH2 CMTM5 GPR62 SLC35G1 PSMF1 TCF7 PLPP6 REDIC1 NRSN1 FAM222B FAM184A NAF1
AKIP1 TSNAX-DISC1 ORAI3 RTKN2 FAM50B TADA1 GTF3C5 TSSK1B JAM2 CCDC43 FAT1 UBE2S HRH3 PPP1R7 THAP2 MARK3 PSPC1 EPB41L3 NEU1 LRRC46 RARB RAD51AP1 STARD10 CCDC92 OTOA
NDUFS5 DMXL2 SHISA9 ELAC1 DENND4A DOCK9 LUC7L AMOT SYBU SEBOX MKRN1 OTOS CLCN6 CHTOP NFE2 NPHP4 BZW1 KICS2 UBAP2 GJA1 DNAI7 SLC29A4 TXNDC17 KNOP1 MORN1
CYB5B PSORS1C1 AKAP14 FANCI ZNF583 DRG2 PDPR SEC22B WDR53 HDHD5 CLCC1 EPHA6 RC3H1 ARHGAP12 FBN1 CAPRIN1 NCBP2 PICK1 GABBR1 KRTAP9-1 COX6B1 CMBL CHRD GRAMD1C CENPL
TMEM126A MIMS1 ARNT2 MTFP1 SEMA6A GPALPP1 RICTOR ADNP2 ENSA FARP2 HEY1 ELP1 MTMR3 GALNT5 ZNF775 NPL RUNDC1 OTX2 TMEM120A PDE11A UBAC2 MTRF1L ASPM PFN4 UTP15
DLST MPP2 FOSB ISG20L2 NSG2 TPRN AIRIM RNFT2 ARL3 ABR CLVS1 AMOTL2 MMGT1 CHTF8 IGHMBP2 PHRF1 MED30 P2RX6 SEC14L5 RGS19 ARAF RNF217 TIMP2 TMEM25 ZNF574
ATE1 FKBP10 MGAT2 AP2A2 TPRKB UBXN2A TPMT NOTCH2NLA MRAS NUDC CD74 MAPKAPK5 DENND1A AGPS SEPTIN11 CTNND2 C10orf71 GTF3C3 POU2F2 ZIC5 RPL7L1 RAB36 MORC4 GKAP1 FMR1
C1orf116 ASTE1 GBP1 TRIM26 FGF22 BCL7B PIGO BNIP2 ARMCX5 UPF3A RPS19BP1 RAB18 PTGIR CYP2S1 TBX2 NUP43 NIPA2 HABP4 GPC3 U2AF2 BEND4 IFT70B RFX5 ZNF232 THNSL2
MYZAP KLHL7 CSTF1 SPHK1 RNF208 ENTPD6 LRRC75B DELE1 SNTB1 WDFY2 GDF5-AS1 RUVBL1 CLASP2 DIMT1 ASB2 HECTD4 C3orf52 NEDD8 TPD52L2 SIPA1L2 ORC4 PTK2B ATRAID NPC2 TXNRD2
F2RL1 TMEM129 NIF3L1 RAB4B CELA2B GNG12 ZNF431 DHRS3 ARHGAP4 MRPL18 HAUS8 OSGIN2 CDC25A HAUS1 ICA1 RAD54B QRSL1 TRIM52 DOCK6 WWC1 ZNF716 TIMM44 FEZF1 CCDC190 TIMM17B
CAAP1 HCST ATP2B3 BIVM-ERCC5 F11R NSD1 IL12A SLC27A1 ADGRE3 SLK TUT4 ATP6V0A1 MECP2 WDR13 PCLAF INAFM2 HEATR3 ZRANB2 ATPAF2 ZNF343 ZNF296 TMEM132B IQGAP1 CASZ1 SYT1
MPHOSPH9 FAM114A2 MDN1 MNAT1 UAP1 DDR2 FASTKD3 MINDY4 EMC10 NFIA IGLV6-57 TMEM229A HSDL2 SFSWAP FRMD5 AK5 WDCP TWIST1 GALNT15 UBR5 WNK2 MRPL37 FCRL4 IGLV9-49 ETV6
MTUS1 VTN RABEPK DDX46 PRAME C1R METRNL PUS7L COQ8B CCZ1 KIAA2013 ZBTB14 NUDT11 CD58 SUPT6H TVP23B ESPL1 POLR2G MYBL1 KTI12 PRMT1 ABHD17A IL2RG STX2 AKAP8L
KRABD2 RTN4RL2 REV1 ANKH ERCC1 NUDT6 TACC1 SPC25 SALL2 FBXO46 MXRA7 ZFP36 CRK PHOSPHO1 SEZ6L2 ANXA2R PEPD SEZ6L WDR73 SARM1 HBZ HIRA PTPRQ RBM17 LUZP1
EFCAB11 TTC27 EEF1B2 RPA3 CDK11B PPP1R12C TZMP1 DSCAML1 CD19 CUEDC1 JAZF1 HELZ2 FANCE TUBGCP3 KRTAP3-1 SNRPA UQCRC1 PPP6R3 LEO1 RPL28 TMBIM4 FBXO24 SLC44A4 SNAP29 ELAVL3
MRPS34 FMN1 BRSK2 GP6 ANKRD54 RBAK-RBAKDN ZNF573 FLNB TNFRSF17 ZDHHC9 EBI3 TTYH2 TTF2 DPF2 MED7 UNG ORAI1 CABP2 RGMB NAGS MAEA SLC10A4 CSRP2 IRF2BP1 TAPT1
RBM14 PDXDC1 MPRIP NKTR KRT86 MTIF3 ZFYVE16 SORT1 KCTD5 AQP4 SLC25A12 TRAV9-2 FARSB SATB1 AFP KCNH1 STT3B YBX1 FMC1 UBXN8 VCAN TMEM63B AP2S1 UGT3A1 CD70
H1-10 AKAP4 DSC3 UBE2E3 LCA5L MLLT10 NMRK1 EFCAB7 TSPAN7 TNS2 YWHAE NFKBIB ALG1 HECTD3 DUSP21 SERPINB1 IPCEF1 MAN2A2 NUP188 CD3D RPL39 CCNE2 SCN9A MEPCE MROH5
LAMC1 IMMP1L EBF3 RASD1 DUSP4 PAK1 CEP43 RIMKLA ZBED8 GATA3 CCDC122 DOCK11 FHOD3 LAMTOR4 SSR3 XRCC4 CATSPER4 SIAH3 ADAM15 TAF1D CHCHD10 GADD45GIP1 CNTLN SRL HS3ST3A1
DPY19L4 DGCR8 FNDC3A GRAMD4 RSPO2 HCCS IGF1R TFIP11 SLC39A14 TRMT2A SPNS3 DEAF1 HTR2A HOXD13 QTRT1 ADIG CEP290 IDH2 LEPROTL1 ANXA13 TMEM131 ADAMTS19 CT45A1 PRG2 SOD1
GPATCH8 ART1 ADAMTSL5 ATP13A5 IVD VPS37D FHIP2B GPR17 SRP14 TMEM170A ENTREP3 RUNX3 ACP5 C12orf43 SLC16A4 LPIN2 SMU1 SRPK1 MORC3 SFRP5 ELK3 ADAMTSL1 UNK E2F7 SEPSECS
AGTPBP1 FBXO4 BACH1 YLPM1 CCN1 CDC20 SMG7 PES1 TPGS2 FIMP1 BORCS8 E2F5 TSPAN33 TRPT1 G3BP2 RCBTB2 RBM5 SLC48A1 CSRNP2 RNF220 SMC4 PM20D2 PCID2 NEFL TMEM263
RING1 TMEM243 ZP3 PCDHB3 CCDC137 LIN9 AKAP10 FERRY3 PCK1 UBA6 S100A2 MYH7B FGD2 PDE4DIP RNH1 BRPF3 ZNF75A ZNF609 SIRAL2 TNFRSF18 FTSJ3 MYH3 NBPF19 RUBCN C5orf58
CYB561A3 CPOX DUSP7 RRP8 DNAI1 SF1 MRPL32 NEMF PPP1R14B FXN OSGIN1 KCTD6 RELT GLO1 NID2 ARHGAP29 CGREF1 LAMTOR3 PLCB2 ARFIP1 TAOK3 RAI1 MYO15B TNMD NMT2
ADAMTS1 KLLN EBPL ADCY6 MXI1 IPMK ACAD9 TMEM268 TULP2 MAPK11 SPRYD3 BUD13 ULBP2 RBM11 MTMR12 DPH6 NUDCD2 TSPAN15 DPAGT1 HERC1 TSSC4 VXN SLC39A3 JPH3 SNRPA1
ISCA1 GPR183 ZNF41 FBXO5 HSPB1 RPP21 MMP17 FBXO40 ATG4A STIM1 USP35 HPS1 FOXJ1 EGR1 ZNF780B PDPK1 FREY1 COL4A6 EXOC5 EXOC4 YBEY SLC25A35 RNF123 RNF138 EIF3J
SSTR5 ACTMAP ZGLP1 NME7 CALCA TET3 TMEM198 ATP6V1C1 XRRA1 SLC2A1 NUMBL SEPTIN1 MRPS27 CYP2J2 CERK CLCNKA TLCD4-RWDD3 MRTFA MGARP CBX5 IGHD3-3 KLHDC4 RENBP DDX56 TNFRSF21
OTUD7A KLHDC3 GATA1 ST6GAL1 IGFBP7 ZNF138 LYRM7 TCAIM PKP2 KRTAP1-3 SPSB3 SLC12A6 TAF13 ASF1A NFE2L3 ECHDC1 SNAPIN LURAP1 DNAAF5 LURAP1L GPR157 ATP5MF-PTCD1 USB1 PGAM5 LGALS12
TRAJ28 MRPL45 ZNF805 MST1 DNAJC28 AR SLC25A25 IBA57 LRRC30 PRDX5 CHODL ARHGAP11B FKBP11 GINS2 SLC16A3 ARL6IP1 PIP4K2B NSUN3 WDR97 PLIN3 DLL3 SESTD1 ELP5 ATAD3A TSHZ2
KCNIP2 OASL BRMS1 TRAM2 HIVEP1 HS3ST3B1 NUP88 MRGBP NRP1 C11orf65 CFAP44 ENAM FHIP1A MPO ZNF267 RSPH3 TAF5L PPP1R3E ATP6V1B2 TEX2 MARS1 PLAC1 RBCK1 ZFP42 OXR1
OR5F1 TYW2 NCKAP1 UBALD1 PCDH15 TMEM115 DHFR2 ARL4A ZNF799 APBB3 FOXJ3 PNMT RPL10A FOXK1 FOXF2 TASOR2 RPL12 GPD2 FTCDNL1 NUP205 IDH3A ALG10B SCYL1 ZBTB1 RTL9
TMEM185B AGK MICALL1 PRKCA MAOA ZNF671 SIN3A CABLES2 SFXN3 PCDHGB1 GAPVD1 PER3 OTUD7B TPRA1 SLC35A1 TMEM177 GIPR NOM1 LRP11 TTBK2 MRPL54 DCK CNTN2 PTPN11 KIF18A
FBXO10 PAM FOXN3 GIT1 MOB3A CHST2 MAP3K19 GCNT1 S100A11 FAM53A NUDCD1 ARHGEF7 TMEM134 TMED7 HMBS GJD2 TTL SAP25 UBA52 CLTCL1 MROH8 ABHD10 RAB10 ZNF354B GLMP
NSDHL TRAJ31 EVA1C IER3IP1 ESAM THUMPD3 ZMYM1 INTS13 GAPDH CCDC93 TTC29 JAK1 CCL27 ZNF79 STX18 FAM216A SPOUT1 DOK4 PTPRCAP KCTD11 DIO3 TRGV9 NOL7 MSL2 ZC3HC1
SRXN1 ELP3 NAA30 CUL9 ZCCHC4 PROCA1 ZNF418 KIAA1328 CARD10 PDPN EZH1 MUC20 RMDN1 LTBP1 NUP210 GVQW3 TRAF6 ADSS1 SPEF2 ZSCAN21 AEBP1 KCTD20 DLX6 RAB11FIP4 XPO6
LARP1B BRPF1 PARD6A CTPS2 NECAP1 VPS45 PCF11 NAT9 MSX1 ZNF771 FAM53B ITPRIPL1 PARP12 TVP23A FSTL5 SPR ILF3 AURKAIP1 APOM TMEM238 USP48 SAPCD1 ZNF215 ZNF383 HECA
UNC5C UBA2 TRIOBP KLHL17 GMPR2 TMIGD2 CNNM2 ANAPC11 CPSF4L GABRA5 SNAP23 CLCN7 VPS25 RARS2 VSTM2A MDFIC APOBEC4 SLC35D4 COL21A1 MAN2C1 FBXL14 OPA1 PFDN2 CFAP298 NPTX1
CALHM6 TUSC1 CHID1 CDC14A MCCC2 ARMCX3 RBMS2 CYP2E1 KAT2B TCP11L2 VARS2 RBM48 RPS11 ATG4B SESN2 FAM20C SPMIP8 SEMA5B TMEM44 TMEM266 ULBP3 EPB42 SCP2 POP4 INO80B-WBP1
ID2 TSTD1 PSMC2 RAB6A ZC2HC1C OAT FAM168B GABBR2 CAV1 FLI1 MEIG1 RIPPLY2 TMEM160 RUNX2 EPG5 PTPN1 KLF1 SAP30BP POLD2 TEKT1 BCKDHB DSCC1 PALB2 IL12B POLR2J3
ELAC2 ZNF28 KAT5 TIGIT HES7 DIS3L PTGER4 ANGPTL4 PPP1R17 GPR149 AS3MT EXOC6 ISLR2 GTF3C6 ERAP1 CCDC116 CSNK1E NRBP2 RASGRP1 CCND1 BHLHE40 AP3D1 TCF7L2 NOP9 CAVIN1
MT-ATP8 GSDMD UFC1 ZC3H7A EPHA2 INAVA ATP6V1H ANKFY1 MTPN HPN NCF2 BRAF RPS13 BRINP3 MARCHF2 EGR4 EIF2S2 RPL11 ZNF43 ZNF135 MRPS15 HNMT PTPN6 MTA2 SLC2A9
WDR72 THOC7 GSKIP TNXB LIN37 RASSF7 MMP10 LOC100505841 NCOR2 ANAPC15 PISD SYT17 RIOX2 MAK16 UQCC5 MBD4 MSTO1 ANKRD49 RRBP1 PPP1R3B GALK1 ALDH7A1 TGS1 ELOVL5 POLR2J
CFAP184 POU6F2 GORAB ANKRD28 ERC2 MRPL48 ANAPC16 GSS ATL3 SH3BP5 GFPT1 ZNF321P MRPL2 CIDEB AFF1 H2BC17 PLAA MEIOC SP3 MTMR14 CEP15 TRGV1 FBXL6 DHDDS ZNF558
PTPRH CKAP2 ZMAT1 MUL1 AGFG1 ARMC6 HMGB2 TSPAN8 XPNPEP1 MADCAM1 PIGA REELD1 SLC25A30 PI4KB SUZ12 SPIN1 HBE1 WDR6 TSLIG3A GATA5 FGFBP3 FYB2 NYAP2 CLCN3 PAQR3
FAM227B GOLGA7B AGGF1 USP20 SLC1A1 MAPK6 CBX7 MUS81 PARD3B CYB5D2 BCL7A RFC3 C20orf141 DRC4 TINCR PLEKHG3 KCNN4 TSC22D1 YEATS2 SLC25A15 DYNC1I2 YWHAQ SLC27A6 GAS7 ZBTB10
BDH1 THAP7 RALYL CREG1 KCNB1 BRINP2 PDZD7 NABP1 GNL3L TM7SF3 MARVELD3 SLC22A14 VEZF1 KLF14 ABCF3 CEP95 CTR9 ZNF25 RTN4IP1 CBLB BCL2L13 TBK1 TBL2 SYCE2 FHL1
GSPT2 LAMP2 GPR156 CPLANE1 CBR4 PINK1 TMEM91 BRAT1 UBXN2B PHB1 NPTX2 AMDHD1 CSF1 TRAJ33 C8orf88 PEBP4 PDS5A SLC35F6 HSCB CERS4 LRRC57 SCFD2 SLC1A7 HDLBP ZNF836
CRY1 TSR2 PPP2R5B HAUS7 DEPDC1 SAV1 DHX38 RCL1 SH3BP4 SLC38A8 SLC1A6 SMIM10 ZNF696 DGKG FBXL8 KCTD13 DEF8 GARNL3 ENOSF1 ZFTA TMEM39B ARHGEF11 VEZT NECAP2 HARBI1
CPT1B TLE4 SERPINB8 C2CD4C NOPCHAP1 PRSS53 RAP1GAP PRH1 KRT27 SCO2 CRYZ FLRT1 ZNF354A ELMOD2
